# substantia innominata/basal nucleus

Organism: Mus musculus
Source: Enrichr library Allen Brain Atlas
Set type: genes expressed above or below the brain average in a brain structure
Resource: http://www.brain-map.org/

Up-regulated or higher (301):
Aamp, Acer3, Adamts13, Adcy4, Adgrf4, Adora2a, Aifm1, Aldh5a1, Alk, Alppl2, Amtn, Ap2m1, Arhgap24, Arhgap45, Arx, Atg4a, Atp11b, Avp, B4galt2, Blcap, Boll, Brox, Btc, C11ORF52, C12ORF10,
C19ORF38, C19ORF47, C4ORF26, C6ORF165, Cacna2d2, Camk2d, Cav3, Cbx5, Ccdc154, Cd200r1, Cd300lf, Cd44, Cd5, Cd8b1, Cd99l2, Cdc42ep2, Cdh4, Cdkn2c, Cdo1, Cep63, Chad, Chrna2, Cldn8, Cldnd2, Clpb,
Cmas, Cnfn, Cntnap2, Cog8, Col11a2, Cpa3, Cpne5, Crabp1, Csrp1, Cul2, Cuzd1, Cyth2, Dcaf17, Ddah1, Dhcr7, Dhx30, Dlat, Dlx6, Dnajc15, Dner, Dock10, Drc11, Drd1, Drd2, Drd3,
Drd5, Ebf4, Ecel1, Edn1, Eef1g, Eefsec, Egln2, Eif2b2, Elfn1, Elmo1, Engase, Enox2, Epm2aip1, Ereg, Esr1, Ezr, F2rl1, F8, Ffar3, Fhl1, Fli1, FLJ22184, Frmd8, Fstl5, Fubp1,
Gabrg1, Gad1, Gad2, Galntl6, Galr1, Gbx1, Get3, Gp1bb, Gpc3, Gpc5, Gpr101, Gpr119, Gpr17, Gpr83, Gpr88, Gramd1a, Gtf3c5, Hexb, Hhipl1, Higd1c, Hoxb1, Hspb8, Htr7, Iffo2, Il17a,
Il36g, Ilkap, Inpp1, Inpp5f, Insyn2a, Isoc1, Kazn, KIAA2022, Klhl1, Klhl10, Klhl5, Kprp, Krt15, Krt27, Lamb3, Lck, Ldoc1, Lhx6, Lmo1, Lmtk3, Lrrc25, Lrrc55, Lypd1, Magi3, Megf10,
Megf11, Mest, Mfng, Mia2, Mmp12, Mn1, Mpzl1, Mrgprx2, Mrpl46, Mrpl52, Mrps12, Mtss2, Mvk, Mybph, Myl6b, Myo1g, Nanos1, Ncaph, Negr1, Ngfr, Ninl, Nol3, Npas1, Npc2, Npy2r,
Nr1i3, Nsun2, Ntrk1, Nts, Ntsr1, Ocm, Or10v1, Or5ar1, Otop3, Otud7b, Oxt, Pafah1b2, Papolb, Parp3, Parp4, Pate2, Pax6, Pbx3, Pcdh11x, Pcdh18, Pcdhga3, Pde10a, Pdyn, Peg10, Pex5,
Pglyrp1, Pglyrp3, Phyhipl, Pigm, Plec, Plekha1, Pnmt, Ppm1m, Ppwd1, Prnd, Prr12, Prrt4, Prss46, Psapl1, Psme1, Ptf1a, Rab27b, Rab3b, Rad17, Rad54l2, Rala, Rasd2, Raver1, Retreg1, Rgl3,
Rgs10, Rgs17, Rhbdd2, Riok2, Rmi1, Ror2, Rpl10, Rps15, Rps19, Rxfp3, S100g, Samd4, Scn5a, Sdhc, Sdk1, Sema3c, Serpine2, Slc10a1, Slc10a4, Slc17a8, Slc18a3, Slc23a1, Slc32a1, Slc3a1, Slc52a2,
Slc6a1, Slpi, Smc5, Sowahd, Sox2, Spata6, Spata9, Spats2l, Sstr1, Stxbp6, Syde2, Sytl5, Tac2, Tacr1, Tacr3, Tbc1d16, Tcerg1, Tcerg1l, Tecta, Terf2ip, Thsd7b, Tmeff2, Tmem120a, Tmem217, Tmem39b,
Tmem65, Tnf, Tnfaip3, Tnfrsf8, Tnni1, Tomm6, Trim26, Trp73, Tsga10ip, Tsr2, Ttc3, Txndc8, Ufsp1, Unc13d, Usp20, Vamp2, Vat1, Vegfa, Wdpcp, Wdr5, Wnt3a, Zcchc12, ZNF189, ZNF444, ZNF483,
Zswim1

Down-regulated or lower (300):
Zfp142, Ube3c, Fmnl3, Pcgf3, Marchf11, Rhbg, Traf3, Rhoj, Fpgt, Kctd21, Dpm2, Tnn, Mars2, Dguok, Klhl34, Aard, Atm, Fbxo27, Pcbd2, Fam185a, Tesk1, Iqub, Tmem45b, Ints11, Mbd2,
Tgs1, Upf2, Rd3, Snrnp35, Ncf4, Etfb, Cep55, Polr2a, Sec11a, Lgi4, ZNF251, Rhbdf1, Crbn, Adamtsl2, Ubqln3, Pacsin3, Specc1l, Susd3, Eef1d, Bcl10, Lamtor3, Pcdhac1, Fbxw8, Gpr87, Sh2d1b1,
Pabir2, Fth1, Lepr, Glrx5, Recql5, Pgc, Ccdc180, Nipal1, Fmo4, Dao, Xrra1, Casq1, Pdp2, Mst1, Slc16a9, Hdhd3, Veph1, Mcm2, Hexim2, Plg, Clec11a, C15ORF27, Ift54, Kcnq2, Cspp1,
Laptm4a, Snn, Plk5, Eya4, Tyw2, Rabgap1, Ccdc138, Arid5a, Ing3, Slc38a12, Arfip1, Pilra, Cog5, Ube2u, Dmxl1, Rbp7, Clybl, Wnt6, Spef1, Casp2, Prom2, Fam53c, Zc3h12c, Ptx4, Scgb3a1,
Prdm5, Best1, Chek2, Cebpg, Zdhhc16, Tnks2, Psme3, Myb, Dydc2, Nr1d1, Tymp, Il11ra1, Suds3, Nbeal2, Iah1, Slc22a2, Cdk6, Aifm3, Or6n1, Rhof, Zfp407, Dnajc5g, Hecw2, Serpinb9, Rcor2,
Alg1, Utp3, Cavin4, KIAA2026, Kdm4c, Gpx2, Bbs1, Dock7, Arpc2, Ccdc97, Cep57, Pigc, Ccdc28b, Ubxn11, Rbpj, Nup133, Adamts12, Tekt5, Slc2a2, Lmf1, Cd3g, Kcnn1, Arhgap17, Casp8ap2, Ccdc78,
Pou2af3, Gipc2, Kat8, Ndufaf2, Ccdc90b, C17ORF53, Abcg8, C1QTNF9B, C11ORF97, Fanci, C21ORF62, Mapk15, Hsd17b14, Gga3, Terf2, Tmem150c, Vsig10, Fgf13, Sec24b, Chtf18, Smoc2, Notch2, S100a4, Prr23a1, Cib4,
Fsip2, Ltc4s, Rrad, Ostn, Nsun6, Id1, Intu, Ctf1, Fam81b, Ros1, Prodh2, ZNF519, Cys1, Srd5a3, Hao2, Gfral, Bmal1, Col4a5, Dand5, Wfikkn1, Cnga4, Asb5, Icmt, LOC100506944, Bysl,
Fam174a, Zbtb8os, Klhl38, Cst8, Kcnh8, Chmp2b, Rnf144a, Anxa11, Nid1, Uap1l1, Exosc4, Mfsd12, Jund, Ptpra, Cd300ld, Osbpl1a, Slc7a13, Fancm, Nkd1, Bicc1, Pak1ip1, Rtn4ip1, Rin3, Setx, Kcnj3,
Fbxl17, Mapkapk3, Adgrv1, Fgf23, B3gnt7, Rel, Zfp652, Atp7b, Crkl, Ehmt1, Pdpn, Slc25a46, Ralb, Ttc38, Sarm1, Rnf222, Ppfibp2, Slc35d1, Sh3pxd2a, Gpr179, Chaf1b, Il1r2, Mast4, Ets1, TNFRSF10A,
Zbtb4, Phf20, Tmem171, Sowahb, Rhpn1, Prkra, Xcl1, Mpzl3, Vit, Fsip1, Serpinf2, Tbx22, Map3k8, Ntrk3, Eif3k, Vps13a, Pias3, Sh2d4b, Cflar, Tmem74, C10ORF88, Thsd4, Col5a3, Dnase1l1, Oasl2,
Pcdhgb1, Jak3, Fam8a1, Ahctf1, Ccnl1, Klhl14, Myof, Usp53, Galc, Vhl, Fcho2, Tbc1d8b, Sprr1a, Stk36, Dnaaf10, Scarb1, C8ORF76, C12ORF71, Ephb3, Jrkl, Fcrla, Cxcl3, Nubp2, Hecw1, Tapt1
